Organism: Homo sapiens
Source: GenCC gene-disease validity submissions

Genes (1):
- ELOVL1 (ELOVL fatty acid elongase 1): limited (autosomal dominant, Ambry Genetics); limited (autosomal recessive, Ambry Genetics); strong (autosomal dominant, Labcorp Genetics (formerly Invitae)) PMID:29496980 PMID:30487246; strong (autosomal dominant, PanelApp Australia) PMID:29496980 PMID:30487246; 1 more

Disease: ichthyotic keratoderma, spasticity, hypomyelination, and dysmorphic facial features
Identifier: MONDO:0032798
